Breast_Muggerud06_271genes
Homo sapiens, GeneSigDB

Supplementary table 1 Genes immobilized on the MetriGenix breast cancer chip

Tissue: Breast
Study organism: Human
Platform: Custom cDNA Array
Source paper: PMID 16536878, SuppTable11

Genes (259):
FOXC1, BTG3, S100A11, KIT, GASK1B, CD36, CCND1, CIB2, TFF3, NAT1, RABEP1, CES1, TOP2A, KIF23, EBF1, APBB2, BPHL, CNIH4, PLAT, ATP1A2, COX6C, NPEPPS, CDC20, IGF2BP1, CCR5,
FABP4, CDC14A, MAST4, SPEG, PTPRN2, RERG, HEXIM1, RALGPS2, YBX3, ANP32E, ARMC1, ADIRF, CDH1, STARD3, BCAM, CISD1, AURKA, CAMK2N1, MGRN1, CX3CR1, PRAME, VGLL1, SNCG, CCNE2, CFB,
CDH3, ACTG2, F2, PLOD1, HOXB6, LPL, FLT1, FADS2, PDK3, GSTM3, AGTR1, RAB31, SCNN1A, CRYAB, FZD7, SLC39A6, C1orf198, MED24, MT1X, CXCR4, SOX7, CAV1, ITM2C, TFRC, RAPGEF3,
CACNA2D2, PTP4A2, ATOSA, VAV3, GPR160, LAPTM4B, KCNK1, MYBL2, TCEAL1, CCNE1, FMOD, TTYH3, CCR7, HSPB6, ALCAM, POLR2F, TLE3, ESR2, TNF, PRKACB, REPS2, ADRA2A, MMRN1, NQO1, ID4,
CHI3L2, ST3GAL4, YPEL3, ECHDC2, CDK2AP1, SQLE, SAA2, CP, CCDC3, TGFB2, NRG1, ERBB2, B3GNT5, ANXA1, ATP6V1G1, NFIB, MUC1, MED1, S100A8, HOXB5, AKR1C3, HMGCS2, SDC2, FBP1, CTPS1,
CYB5A, C4A, SLC40A1, C14orf132, CEACAM6, WWP1, GLDC, BMP4, ESR1, CD24P4, IGFBP2, KRT17, ENPP2, SORBS1, CX3CL1, CCR8, PGR, ADRM1, TCEA3, CAPN6, RALGPS1, ZNF814, TMEM65, ACADSB, KDSR,
ACOX2, GGH, F3, CRAT, AFF3, GSTP1, PON3, S100A1, PLAAT3, VWF, CYB561, CDK6, BECN1, RPS23, CHIT1, HSD17B4, KDM4B, AOC3, CCR6, INPP4B, REEP5, GSE1, YBX1, SNX13, ALDH1A2,
SHC2, ASAH1, YWHAZ, MCCC2, BORCS7, PDGFA, MTURN, E2F1, LAMC2, CXCL1, SIAH2, CCNA2, PLIN1, FOXA1, BLVRA, CXCR2, MFGE8, GRB7, CDC14B, RGS5, LAD1, ENPP5, RBM38, UBE2C, FMO2,
NPY1R, SEMA3C, TNNI2, BCL2, MYC, EBNA1BP2, TMSB10, STAT6, GPD1, JCHAIN, CYP2A6, FABP7, JADE2, QDPR, GABRP, FMO5, APOD, PLAAT4, PTPRK, SLPI, ARHGAP35, GNG11, MCM3, SELENBP1, RBP7,
ALDH1L1, IPO9, STK38, GPX3, TP53BP2, ANXA9, EDN1, SLC7A5, LRBA, XBP1, PCOLCE2, APPL2, ITGA7, ANXA8L1, TRIM29, SCUBE2, ZNF532, MAP3K8, SLC5A6, MTERF4, ARPC5, FXYD3, SAA1, PCDH9, PLK1,
CBR1, CRABP1, PRDX4, MSX2, ACBD4, GATA3, CDC123, GALNT10, KRT5
